# ZNF654 (zinc finger protein 654)

Organism: Homo sapiens
Source: ChEA3 tissue library, circulatory
Content: genes co-expressed with the factor in samples of this tissue

Co-expressed genes (300):
XRN1, RLF, AFTPH, MORC3, RBAK, VCPIP1, MED13, ZNF451, ZNF292, HELZ, ERBIN, ZBTB11, CHD1, RAPGEF6, POLK, RLIM, SAMD8, RAB8B, ZFYVE16, RSBN1, ZBTB1, PPP1R12A, ATAD2B, DNAJB14, CEP350,
SLC60A2, SPOPL, PHF20L1, ACAP2, TOGARAM1, ZNF555, PAPOLG, TAOK1, BRWD1, ZNF644, GPATCH2L, TTC39B, USP15, ZMYM2, CYLD, UBR1, SP3, ZDBF2, RNF217, BACH1, EXOC8, FGFR1OP2, CEP85L, DENND4A, CAPN7,
LCOR, ERCC6L2, BDP1, ZNF800, CCNT2, USP34, CCDC186, XIAP, ZNF770, KDM7A, CHD2, WHAMMP3, ZBTB10, ARFGEF1, RICTOR, PTAR1, RIF1, TET2, UBR2, SMCHD1, BRWD3, ATXN7, ZNF136, HECA, ZNF264,
SEPSECS, PIKFYVE, KLHL15, ATRX, SPG11, ARIH1, TASOR, MAP3K2, BRAF, PIGA, SETX, JMJD1C, ZBTB25, N4BP2, WAPL, RP11-274B21.1, SPAG9, NUFIP2, CTDSPL2, ZNF765, TRIM33, CRYBG3, FEM1B, ZNF224, HAPSTR1,
ZNF788P, DMXL1, UBE2Q2P2, ZNF160, FMR1, ZC3H11A, ZNF791, AGO3, GOLGB1, NUP58, RP11-632K20.7, PUS10, CLK4, SNX13, FBXL4, ZNF12, ARID2, KMT2C, NSD3, VPS13C, SETD2, SOS2, ARMC8, DMXL2, FAM13A,
ZBTB41, PDK1, RORA, RAB3GAP2, RBM27, NPHP3, FOXN2, ZNF470, IPMK, UBXN7, LYST, PCNX1, ELF2, TTBK2, UBR5, CNOT2, ZBED6, REST, CACUL1, SMAD4, TYW5, USP47, PCF11, TAPT1, NPAT,
ZNF780A, MTO1, BIRC6, RBPJ, AFF4, CNTLN, RBM41, SLC35A3, SOCS4, RGPD5, HYCC2, PIK3CA, ZDHHC17, SMC5, PPP4R2, ZNF141, PPP4R3B, TUT7, TUT4, MCL1, NRIP1, CRLF3, LTN1, RSF1, ZNF611,
INO80D, PTEN, STK4, PJA2, CHD9, CTD-2245F17.3, ZNF621, RB1CC1, CEP97, BRD10, DCP2, ZNF24, FBXL3, STXBP4, DENND4C, ZBTB43, CREBRF, KAT6A, DIS3, PALS2, DENND1B, AEBP2, RALGAPA1, UBE3A, PHF3,
MLH3, PHIP, MKLN1, INTS6, TRIP11, C21orf91, USP45, SLC2A5, SBF2, MYO9A, DYRK1A, ZNF283, TMF1, NIPBL, KRABD5, BTAF1, SRFBP1, ZNF440, JAK2, KIAA0825, BOD1L1, ZNF417, CLK1, LNPEP, DICER1,
HCFC2, DCUN1D1, FSD1L, HACE1, APPL1, TASOR2, AP000769.1, ZNF234, SCLT1, ANGEL2, AC027612.3, ZNF225, TRAPPC8, FAM76B, DCAF10, NBEAL1, ANKRD36, HMBOX1, ZNF776, ZDHHC20, MINDY2, ZFP14, REV3L, ACAP1, ZZZ3,
PTBP2, ZNF426, AKAP9, PRKD3, OXR1, ZFP82, FER, CUL5, BLTP1, PIK3C3, SIKE1, TBC1D12, SENP6, APPBP2, ZNF626, HELB, ZHX1, E2F5, USP33, SACM1L, ZNF148, RHOT1, SPN, GOLGA4, REL,
MON2, KANSL1L, ZNF518A, ZNF506, TVP23C, ZNF546, IL1RAP, LRIG2, TBL1XR1, USP37, MSL2, RBM39, HOOK3, CREB1, RRN3P1, CLEC7A, ZNF570, AKAP11, NCKAP1L, ZNF407, ZNF200, GLB1L3, RUFY3, THOC2, CDKL5
